Transcription factor: Myt1l (myelin transcription factor 1-like)
Species: Mus musculus
Database: TransmiR v3, ChIP-seq

Level 1: binding at a predicted promoter (3):
- mmu-mir-101c
- mmu-mir-5103
- mmu-mir-6236

Level 2: binding at a promoter supported by high-throughput data (1):
- mmu-mir-6984
